Organism: Xenopus tropicalis
Source: Alliance of Genome Resources disease annotations
Evidence codes: IEA electronic annotation

Associated genes (1):
- hnf4a (hepatocyte nuclear factor 4 alpha): implicated via orthology, IEA based on HNF4A (Hsa)

Disease: Fanconi renotubular syndrome 4
A Fanconi syndrome that has material basis in heterozygous mutation in the HNF4A gene on chromosome 20q13.
Identifier: DOID:0080760
Synonyms: Fanconi Renotubular Syndrome 4 with Maturity-Onset Diabetes of the Young; FRTS4; FRTS4 with MOD; FRTS4 with MODY
Parent terms: is a maturity-onset diabetes of the young; is a autosomal dominant disease; is a Fanconi syndrome
